age related macular degeneration 2
Xenopus laevis, Alliance of Genome Resources disease annotations

An age related macular degeneration conferred by variation in the ABCA4 gene on chromosome 1p22.

Identifier: DOID:0110015
Synonyms: age related maculopathy 2; ARMD2
Parent terms: is a age related macular degeneration
Evidence codes: IEA electronic annotation

Associated genes (1):
- abca4.L (ATP binding cassette subfamily A member 4 L homeolog): implicated via orthology, IEA based on ABCA4 (Hsa)
